Organism: Drosophila melanogaster
Source: Gene Ontology annotations
Aspect: molecular function
Evidence codes: IEA electronic annotation

Genes annotated directly (1):
- Eph: enables, IEA

GO term: ephrin receptor activity
Combining with an ephrin receptor ligand to initiate a change in cell activity.
Identifier: GO:0005003
Synonyms: Eph receptor activity
Parent terms: is a transmembrane receptor protein tyrosine kinase activity
Child terms with annotated genes: transmembrane-ephrin receptor activity (1)
